positive regulation of neutrophil migration
Sus scrofa, Gene Ontology annotations

Any process that activates or increases the frequency, rate or extent of neutrophil migration.

Identifier: GO:1902624
Synonyms: up regulation of neutrophil migration; up-regulation of neutrophil migration; upregulation of neutrophil migration
Parent terms: is a positive regulation of leukocyte migration; is a regulation of neutrophil migration
Regulates: positively regulates neutrophil migration
Child terms with annotated genes: positive regulation of neutrophil chemotaxis (11); positive regulation of neutrophil extravasation (4)
Aspect: biological process
Evidence codes: IEA electronic annotation

Genes annotated directly (1):
- FUT4 (fucosyltransferase 4): involved in, IEA

Further genes annotated to more specific terms (14):
MCU, IL23A, PERP, A0A8W4FHP1, C5AR1, FGD4, LOC102166402, C3AR1, XCL1, ADAM8, CD74, CCL19, MOSPD2, MDK
